Echinococcus multilocularis: curated Gene Ontology annotations
Source: UniProt-GOA
Evidence codes: ISS sequence or structural similarity

ATP hydrolysis activity (molecular function, GO:0016887)
- GRP78 (Endoplasmic reticulum chaperone BiP): enables, ISS

endoplasmic reticulum lumen (cellular component, GO:0005788)
- GRP78: located in, ISS

mitochondrial inner membrane (cellular component, GO:0005743)
- UBCRBP (Cytochrome b-c1 complex subunit 7): located in, ISS
